Organism: Homo sapiens
Source: Probes & Drugs

Targets (6):
- DDIT3 (DNA damage inducible transcript 3): biochemical pActivity 5.0
- MAPT (microtubule associated protein tau): biochemical pActivity 4.8
- NPC1 (NPC intracellular cholesterol transporter 1): biochemical pActivity 5.5
- POLB (DNA polymerase beta): biochemical pActivity 4.05
- RAB9A (RAB9A, member RAS oncogene family): biochemical pActivity 5.5
- XBP1 (X-box binding protein 1): biochemical pActivity 5.0

Compound: Girinimbin
